elastic fiber assembly
Macaca mulatta, Gene Ontology annotations

Assembly of the extracellular matrix fibers that enables the matrix to recoil after transient stretching.

Identifier: GO:0048251
Synonyms: elastic fibre assembly; elastin fiber assembly; elastin fibre assembly
Parent terms: is a extracellular matrix assembly; is a supramolecular fiber organization
Aspect: biological process
Evidence codes: IBA biological aspect of ancestor; IEA electronic annotation

Genes annotated directly (3):
- CFL1 (cofilin 1): involved in, IBA; IEA
- FBLN5 (fibulin 5): involved in, IBA; IEA
- MFAP4 (microfibril associated protein 4): involved in, IEA; IBA

Genes annotated directly: involved in, IEA (5):
- TNXB (tenascin XB)
- EFEMP2 (EGF containing fibulin extracellular matrix protein 2)
- FBN1 (fibrillin 1)
- MYH11 (myosin heavy chain 11)
- EMILIN1 (elastin microfibril interfacer 1)
